Disease: Childhood Alveolar Soft Part Sarcoma
Species: Homo sapiens
Database: DisGeNET, all sources
UMLS: C0279985
Class: Neoplastic Process

Score 0.1 to 0.3 (1):
TFE3

Score below 0.1, mostly text-mined (29):
- ASPSCR1 (ASPSCR1 tether for SLC2A4, UBX domain containing)
- CD68 (CD68 molecule)
- CTSK (cathepsin K)
- MLH1 (mutL homolog 1)
- MSH2 (mutS homolog 2)
- ARR3 (arrestin 3)
- ASS1 (argininosuccinate synthase 1)
- BSG (basigin (Ok blood group))
- CASR (calcium sensing receptor)
- CD38 (CD38 molecule)
- CXADR (CXADR cell adhesion molecule)
- HTC2 (hypertrichosis 2 (generalized, congenital))
- MET (MET proto-oncogene, receptor tyrosine kinase)
- MYOD1 (myogenic differentiation 1)
- ABCB1 (ATP binding cassette subfamily B member 1)
- PRKAR1A (protein kinase cAMP-dependent type I regulatory subunit alpha)
- PSMA4 (proteasome 20S subunit alpha 4)
- PSMC2 (proteasome 26S subunit, ATPase 2)
- SET (SET nuclear proto-oncogene)
- SPG7 (SPG7 matrix AAA peptidase subunit, paraplegin)
- PAX8 (paired box 8)
- TFEB (transcription factor EB)
- CD163 (CD163 molecule)
- NR1I3 (nuclear receptor subfamily 1 group I member 3)
- TRIM13 (tripartite motif containing 13)
- PDPN (podoplanin)
- COG8 (component of oligomeric golgi complex 8)
- TMED6 (transmembrane p24 trafficking protein 6)
- CXADRP1 (CXADR pseudogene 1)
